hidradenitis suppurativa
Homo sapiens, Alliance of Genome Resources disease annotations

A hidradenitis that is characterized by chronic inflammation of the apocrine sweat glands, has symptom painful nodules, abscesses, sinus tract formation, scarring, erythema, pruritis, and pain, and has material basis in chronic inflammation of the apocrine sweat glands leading to recurrent folliculitis and an accompanying immune response that worsens inflammation.

Identifier: DOID:2280
Synonyms: acne inversa; acne inversas; suppurative hidradenitis
Parent terms: is a hidradenitis; is a Bacterial Skin Diseases; is a Suppuration
Evidence codes: IAGP association of genotype and phenotype; IEA electronic annotation; IEP expression pattern

Associated genes (7):
- PSENEN (presenilin enhancer, gamma-secretase subunit): implicated, IAGP
- PSEN1 (presenilin 1): implicated, IAGP | implicated via orthology, IEA based on psen1 (Dre)
- IL32 (interleukin 32): marker, IEP PMID:28301691
- NCSTN (nicastrin): implicated, IAGP
- CD163 (CD163 molecule): marker, IEP PMID:29603182
- TNF (tumor necrosis factor): implicated, IAGP PMID:23106544
- LCN2 (lipocalin 2): marker, IEP PMID:28256718
